Grhl3 (grainyhead like transcription factor 3)
Mus musculus, DoRothEA, low-confidence levels D and E

Confidence scale: A (highest, curated) to E (lowest, predicted from motifs or co-expression)

Confidence E, positive mode of regulation (410):
Cysrt1, Dlk2, Fxyd3, Lipm, Ggt6, Tprg1, Tns4, Gbp6, S100a8, Klk1b1, Cpa4, Rab10, Fam110a, Krt6b, Abhd17c, Flg2, Tmprss11f, Ulbp1, Plekhg6, Fat2, Duoxa1, Klk1b11, Hmga1b, Klk12, Tgm5,
Ces2e, E2f2, Wwc1, Cnfn, Incenp, Prss16, Cxcl17, Il22ra1, Prom2, Stfa1, Rasal1, Ckmt1, Krtdap, Dmkn, Rhod, Gipc1, Pglyrp4, S100a16, Arhgap27, Pla2g4d, Nuak2, Slurp1, Il20rb, Klk8, Efna3,
Stfa2l1, Bnc1, Grb7, Grhl1, Prr15l, Gna15, Crybg1, Rhbdl2, Nmu, Sdr42e1, Rhcg, Tmprss11d, Pglyrp3, Rhov, Rnf222, Iqank1, Crybg2, Sptbn2, Krt80, Gpr87, Fgfbp1, Mall, Nectin1, Llgl2, Kif11,
Spink7, Irx4, Anxa8, Raet1e, S100a14, Lypd2, Dapp1, Krt10, Tmprss11e, Cdca2, Perp, Unc93a2, Adgrf4, Pak6, Scnn1a, Sirt7, Il1rn, Col17a1, Map3k9, Cyp2j9, Tmem45b, Slc28a3, Ces2g, Ap1m2, Vamp8,
Spint1, Reep4, Prss1, Mab21l4, Birc5, Capns2, Dsc3, Lypd3, Dsp, Trpm1, Ankrd22, Prss27, Cstdc4, Inava, Prss8, Nccrp1, Stfa2, Hcar2, Ttc39a, Clca2, Serpinb12, Pla2g3, Hmgcr, Elmo3, Ehf,
Prss3, Bpifc, Camsap3, Adh7, Crnn, Tmprss4, Acp3, Wnt7b, Cd82, Rab25, Try5, Serpinb3c, Aqp3, Slc4a11, Liph, Tmem102, Espl1, Sbsn, Klk7, Ifnlr1, Klk1b26, Lgals7, Galnt5, Cdcp1, Ly6g6c,
Bnipl, Klk11, Aldh3a1, Epgn, Smagp, Fetub, Serpinb3a, Atp2c2, Gjb2, Arhgef5, Krt5, Zdhhc5, Ikbke, Pdzk1ip1, Jup, Gbp9, Cers3, Pla2g4f, Tmprss11a, Nipal1, Ptk6, Alox12, Spint2, Ugt1a8, Cyp4f39,
Rnf39, Sh3bp1, Dqx1, Tgm1, Gjb6, Tgm3, Serpinb3b, Sack1a, Tmem184a, Klk13, Foxe1, Tfap2c, Endou, Scel, Ttc9, Cst6, Fgfr3, Fbxl16, Rmi2, Pttg1, Klk1b22, Ripk4, Klk1b3, Wnk4, Rapgefl1,
Rnf223, Aldh3b3, Dlx3, 2610528J11Rik, Klk1b24, Cyp2c55, AI661453, Cdh1, Sdr9c7, Foxn1, Serpinb3d, Krt15, Klk1b21, Alox12b, Ippk, Dapl1, Cwh43, Mst1r, Dhrs1, Sgpp2, Tacstd2, P2ry2, Calml3, Fam25a, Upk1a,
Krt4, Ces2a, Dennd2c, Prss22, Il36a, Pkp3, Lad1, Klk1b4, Gsdmc, Spink5, Tmprss13, Ttc22, Ttll12, Raet1d, Mark2, Strbp, Gjb4, Gale, Sdc1, Duox1, Klk10, Sox15, Bicdl2, Clca4a, Cd164l2,
Hopx, Cstdc5, Pkp1, Myh14, Slc39a2, Cdk5r1, S100a2, Sprr3, Grhl2, Eps8l1, Clca4b, Rdh12, Txndc17, Gpr15lg, Il36rn, Epn3, Ly6d, Epha1, Barx2, Sack1h, Abca12, Aadacl2, Padi1, Try4, Wfdc5,
Krtcap3, Dsg1b, Ces2c, Gbp11, Kdf1, Klc3, Acer1, Csta2, Tmem79, Csta3, Ush1g, Klk1b5, Nectin4, Calm5, Trp63, A130010J15Rik, Sack1b, Fam3d, Mreg, Sack1f, Gsdmc4, Evpl, Gltp, Ppp1r14c, Cldn4,
Gjb3, Sowahb, Sult2b1, Kprp, Gbp8, Esrp2, 2200002D01Rik, Adgrf1, Serpinb13, Gsdmc2, Perm1, Krt17, Prrg4, Il18, Tgfa, Cxcr2, Ppl, Nherf1, Gbp4, Clic3, Dbi, Unc93a, Sfn, Ovol1, Mal2,
Zfp750, Atp13a4, Klk1, Tfap2b, Fabp5, Gpr157, Kctd5, Cstb, Pla2g4e, F12, Krt16, Coxfa4l3, Aldh3b2, Pof1b, Dsg1a, Tuft1, Tmem154, Krt23, Sdr16c5, Cldn1, Pgd, Klk1b27, St14, Cdc42bpg, Large2,
Klk5, Rcc2, Hmmr, Kplce, Cdk1, Flg, Klk1b8, Igsf9, Cblc, Thoc3, Serpinb5, Cstdc6, Gjb5, Hmga1, Dennd2d, Ugt1a10, Trim29, Syt8, Sack1c, Klk1b16, Krt78, Serpinb2, Ephx3, Dsg1c, Stfa3,
Oip5, Tlcd3a, Ces2b, Sack1g, Gprin2, Krt6a, Kcnk1, Dsc2, AA986860, Dsg3, Tiam1, Try10, Srpk1, Esrp1, Zfp185, Otop3, Stap2, Crb3, Gsdmc3, Trim16, Cyp4f18, Phldb3, Gbp10, Cyp2j13, Tmem40,
Csta1, Arhgap40, Coro2a, Ces2f, Prss2, Ugt1a9, Cgn, Serpina12, Calm4, Klk1b9
